Gene set: CFHR3
Species: Homo sapiens
Database: Harmonizome dataset Pathway Commons Protein-Protein Interactions
Description: complement factor H-related 3. The protein encoded by this gene is a secreted protein, which belongs to the complement factor H-related protein family. It binds to heparin, and may be involved in complement regulation. Mutations in this gene are associated with decreased risk of age-related macular degeneration, and with an increased risk of atypical hemolytic-uremic syndrome. Alternatively spliced transcript variants encoding different isoforms have been found for this gene. [provided by RefSeq, Oct 2011] (NCBI Entrez Gene Database, 10878)
Link: http://www.ncbi.nlm.nih.gov/gene/10878
Set type: interacting protein
Association: protein-protein associations from low-throughput or high-throughput protein-protein interaction data
Measurement: association by data aggregation

Genes (2):
C3 PRDX4
